Organism: Mus musculus
Source: miEAA, GO Annotations indirect mature

microRNAs (4):
mmu-miR-149-5p mmu-miR-26a-5p mmu-miR-340-5p mmu-miR-9-5p

microRNA set: neurotransmitter receptor transport to plasma membrane (GO:0098877)
